pathogen induced death increased WBPhenotype:0001271
Caenorhabditis elegans, WormEnrichr library Phenotypes WormBase 2018

Set type: genes associated with a phenotype

Genes (30):
lgg-1 sek-1 pgp-5 ced-1 egl-1 clec-87 hsf-1 ced-3 clec-60 lys-7 ced-9 duox-2 clec-65 egl-30 bec-1 ced-4 T07C4.3 cdc-25.1 pmk-1 atg-7 bli-3 lys-1 egl-8 let-70 scav-1
tir-1 gly-13 clc-1 spp-1 aqp-1
